COG4 (Saccharomyces cerevisiae): relations recorded in curated interaction databases

COG4 interacts with CCR4 (BioGRID) [PMID 29158339]; COG1 (IntAct/BioGRID) [PMID 15932880, 16429126, 16554755, 20972446, 23603116]; COG2 (IntAct/BioGRID) [PMID 10688190, 11283351, 11703943, 11733049, 12006647, 12011112 and 5 more]; COG3 (IntAct/BioGRID) [PMID 11733049, 12011112, 15932880, 16429126, 16554755, 20972446]; COG5 (IntAct/BioGRID) [PMID 15932880, 16429126, 16554755]; COG6 (IntAct/BioGRID) [PMID 15932880, 16429126, 16554755]; COG7 (IntAct/BioGRID) [PMID 15932880, 16429126, 16554755]; COG8 (IntAct/BioGRID) [PMID 11703943, 16429126, 16554755, 20972446]; GET4 (IntAct/BioGRID) [PMID 10688190]; NRP1 (IntAct) [PMID 16429126]; PEX14 (IntAct/BioGRID) [PMID 10688190]; RPN1 (IntAct) [PMID 16429126]; SMC5 (IntAct/BioGRID) [PMID 18719252]; SNX4 (BioGRID) [PMID 20065092]; SSA1 (IntAct) [PMID 16429126, 19536198].
COG4 is in a complex with COG1 (IntAct) [PMID 14681455, 16406524]; COG2 (IntAct) [PMID 14681455, 16406524]; COG3 (IntAct) [PMID 14681455, 16406524]; COG5 (IntAct) [PMID 14681455, 16406524]; COG6 (IntAct) [PMID 14681455, 16406524]; COG7 (IntAct) [PMID 14681455, 16406524]; COG8 (IntAct) [PMID 14681455, 16406524].